# g6pd

Organism: Homo sapiens
Source: Harmonizome dataset GeneRIF Biological Term Annotations
Set type: biological term
Association: gene-biological term associations from literature-supported statements describing functions of genes
Measurement: association by literature curation

glucose-6-phosphate dehydrogenase. This gene encodes glucose-6-phosphate dehydrogenase. This protein is a cytosolic enzyme encoded by a housekeeping X-linked gene whose main function is to produce NADPH, a key electron donor in the defense against oxidizing agents and in reductive biosynthetic reactions. G6PD is remarkable for its genetic diversity. Many variants of G6PD, mostly produced from missense mutations, have been described with wide ranging levels of enzyme activity and associated clinical symptoms. G6PD deficiency may cause neonatal jaundice, acute hemolysis, or severe chronic non-spherocytic hemolytic anemia. Two transcript variants encoding different isoforms have been found for this gene. [provided by RefSeq, Jul 2008] (NCBI Entrez Gene Database, 2539)

Genes (19):
CD40LG, HBB, SLC4A1, STAT3, HPRT1, F2, SIRT2, F5, MTHFR, GPI, UGT1A1, CYB5R3, SLCO1B1, TKTL1, G6PD, CRYAB, G6PC1, ELP3, APOA4
